ZNF92 (zinc finger protein 92)
Homo sapiens, ChEA3 tissue library, prostate

Content: genes co-expressed with the factor in samples of this tissue

Co-expressed genes (300):
ZNF138, ZNF107, THAP5, RPAP3, BBS10, AP1AR, MIER3, ZBTB6, ZFP1, SELENOI, CCNT1, FIGNL1, ZBTB33, ZBTB41, CAAP1, CAPRIN1, SNX4, JADE3, ELMOD2, CNOT7, MTFR1, TRMT10C, ABHD10, GTPBP10, UHMK1,
RHOT1, ATF1, CYP51A1, MRPS35, PMPCB, GDI2, PHTF2, LARP4, POT1, SET, ATP6V1A, ZNF24, KIAA1586, NUP133, TWF1, MMUT, NUDT21, PPAT, RPL6, SMU1, PRKAA1, TIPRL, ZNF146, ARPP19, BLTP3B,
CCDC126, PSMC2, PUS7, ZNF420, TSNAX, DLD, DHX9, CSTF3, AGGF1, ZNF678, FYTTD1, CBX3, DCLRE1A, FRG1DP, RANBP6, CCNE2, CENPU, DCP2, CAND1, POLR3B, BAG4, FANCF, SCML2, TRMT10A, NDUFA5,
CCT2, ZNF730, RABL3, FBXO45, TRIM23, ZBTB14, GTF2A1, SCYL2, FBXO28, VBP1, RMI1, AHCTF1, KLHL11, TRUB1, MAK16, SRP9, SMIM30, KBTBD7, YEATS4, CRNKL1, EIF1AX, CYCS, DCTN6, C5orf15, PRELID3B,
GPAM, ARL6IP1, ZNF595, CCSAP, CACYBP, COPS3, POLR3F, POLR2B, UBE2K, PDHX, THNSL1, ZNF148, NECAP1, HNRNPK, TBK1, RIOX2, HSF2, APPL1, MRPS30, CENPQ, ZNF658, KLHL9, DHX40, DCUN1D1, ZNF887P,
NACA, GRSF1, PDCD2, ZNF260, SAXO6, RINT1, RMND5A, EIF4B, ZNF607, RAD17, PANK3, CEP20, CDKN1B, UBE4A, FRG1JP, PBK, CDC23, SDE2, NLGN1, TFB2M, ADNP2, SP4, GTF2E1, RCHY1, FRG1GP,
IPO7, ACTL6A, TOPBP1, RAD51AP1, ERI2, EXOC5, GPN3, UBE2V2, C6orf120, CUL5, FAM199X, AGPAT5, MRPL35, CDK14, HBS1L, ZNF770, API5, NUF2, MOB4, DCAF12, CENPH, HAUS6, MLLT10P1, TCAIM, NUP205,
TOMM70, PUS3, SUV39H2, HSPD1, IFT74, ZNF184, IPO8, HEATR1, PARPBP, C5orf22, THUMPD3, CCDC47, PET117, ZDHHC20, TYW1, SINHCAF, ATL3, MRS2, RBM12, BBS7, ORC5, ENOPH1, VPS37A, NLN, HMGN1,
PHF6, ZUP1, ZNF41, LMBRD2, DLAT, GFM2, ARL6, ZNF658B, FAM114A2, NOL11, DCK, NEK2, RAD21, HLTF, GMPS, NEMP1, CARNMT1, CEP97, HSPA14, KBTBD3, SLAIN1, DBR1, UBE3C, DENR, IARS2,
SUZ12, MIS12, ISOC1, UBE2T, DHFR, TMED2, CCT8, CBLL1, CFAP97, MFN1, TMEM183A, C5orf24, HSDL2, HDAC2, EPRS1, TCP1, TMEM106C, RIMOC1, GGCT, RRM2B, BROX, EID1, PPA2, NAP1L1, LIN54,
AC004381.6, MAGEA1, ZNF443, XPO7, STRBP, LBR, OSBPL8, ZFP91, CIAO2A, SMARCE1, NAA50, AAGAB, PRRC1, ACTR8, SPRTN, ISCA1, TOM1L1, PDCL, MAGOHB, CS, HNRNPA1P16, TMPO, ZSCAN16, CCT6A, MBLAC2,
PPP6C, KLHL8, CCDC117, PTER, H2AZ2, TRIM59, CCNG1, CSAG1, AFG3L2, GCH1, RCN2, NUP54, ZNF627, IFT56, SVIP, SLC27A2, ARL1, SSBP1, LIN9, CCDC77, POGK, PIK3R4, MMGT1, ZNF582, ZNF287
